# serine-type endopeptidase inhibitor activity (GO:0004867)

Organism: Caenorhabditis elegans
Source: WormEnrichr library GO Molecular Function 2018
Set type: genes annotated to a Gene Ontology molecular function

Genes (10):
- srp-7 (Serpin domain-containing protein)
- mec-1 (BPTI/Kunitz inhibitor domain-containing protein;CRE-MEC-1 protein;Papilin)
- srp-8 (Serpin domain-containing protein)
- F22E12.1 (BPTI/Kunitz inhibitor domain-containing protein)
- mlt-11 (Papilin)
- srp-3 (Serpin domain-containing protein)
- srp-2 (Serpin domain-containing protein)
- R12A1.3 (BPTI/Kunitz inhibitor domain-containing protein;Kunitz/Bovine pancreatic trypsin inhibitor domain protein)
- srp-6 (Serpin domain-containing protein)
- srp-1 (Serpin domain-containing protein)
